Organism: Homo sapiens
Source: ChEA3 tissue library, fibroblast
Content: genes co-expressed with the factor in samples of this tissue

Co-expressed genes (300):
RPL5P13, FTLP4, HLA-DPA1, RP4-631H13.6, RP11-90P5.1, AL662852.1, AL929561.1, BX248413.1, CR388407.1, CR547123.1, CR933783.1, AC006461.2, PTRH2, RP11-402J6.3, AC083875.2, POLK, MTCO3P38, MTND6P32, TAS2R19, EEF1DP2, AC003989.3, MANSC1, TCF7L2, TIMM9P2, ZNF875,
ANAPC4, RP11-646I6.3, MSL2, RAB42, DIP2C-AS1, CTD-2372A4.1, SCHIP1, RP11-158I9.1, ZNF345, CYP2B7P, FAM171B, CTD-2301A4.3, GSDMB, PDK1, CFAP221, CFDP1, BMS1P1, SNX5, PA2G4P4, PCDH11X, RPL7L1P12, SACK1F, RSPH10B2, PRXL2A, CSNK1A1,
MKRN9P, RSPH10B, MIER1, RPL21P44, SEC14L4, PCDHGA8, ADGRG2, FNIP1, GUSBP3, LRIG2, CHN2, ANKRD45, TBL1XR1, NCOA7, FGD5, CLEC7A, ZNF681, KCNC2, C1orf146, NLRP12, CCNT1, CFAP97D1, CEACAM22P, MZB1, CBX3P2,
SLC30A2, INGX, FAM238B, CLCN5, STRN3, PTBP2, TLR6, PCDHB11, HYAL4, NYAP2, PAK6, AC079807.1, RNF139, IARS2P1, RP5-961K14.2, C4BPB, MAST1, TNRC6B, KMT2C, RP1L1, CLEC4M, NR1I3, LRRC37A7P, DUSP8P5, MDM4,
AC011816.1, HLA-DQB1, PTPN7, DST, STRC, ZNF620, SLFN12L, SLC14A2, RPL7AP11, SCAPER, MKRN3, JMJD1C, LCOR, DIRAS2, N4BP2L2, MDS2, RUNX1T1, DGKB, CTNNA2, RP11-307A17.2, LCLAT1, CAPZA1, TNRC6C, AKR1D1, SLC24A2,
RP11-641C17.2, IKZF3, RGPD5, TPRKBP2, EIF3EP2, INO80D, TPT1P1, FAXC, ARHGAP15, METTL21EP, TOR1AIP2, RP13-198D9.4, RP11-484L7.2, TNFRSF9, CD163, LAMB4, AEBP2, APAF1, THRAP3, AGXT, CEP164P1, ESR2, AL354828.2, RP11-288E14.2, NF1,
RP11-515E23.1, TRPM8, NBPF20, ZNF292, SCML4, RP11-123J14.1, AP002962.1, RP11-760D2.13, EIF2S3, C6orf62, MYO1F, RP1-228P16.7, TMEM33, CDH12, EPPIN, CRIPTO3, LAPTM5, DNAAF1, GHR, ATRX, CYP46A1, CIROZ, SIGLEC10, RIMS2, RP11-551L14.4,
MGA, GPR12, ATP8B3, CLMN, ZNF157, CARMIL1, PTEN, DPYSL2, GPR157, A2ML1, ZNG1A, TRA2A, BOD1L1, TET1, ATP1A4, CHD9, PRR19, PPP1CB, VWA5B1, LRMDA, TLK1, ZDHHC8BP, RAB21, RAP2B, PRSS40A,
ZKSCAN3, CTD-2501B8.1, CHRM5, RP11-111F16.2, NBPF17P, RP5-1000K24.2, BAZ2B, PRORY, TRPM6, CD22, SNRPEP2, SMG1P4, SBNO1, PDS5B, PTCHD1, PIWIL3, LRRTM4, TET3, RP11-162A12.3, ERCC5, SIDT1, PRRG4, TSPYL1, TAS2R4, SH2D3A,
CFAP107, PCDHA10, TCF23, CRTAM, CTB-134H23.3, PCCA, ALOX12P2, POU2F1, CHP1, ANKLE1, GGT6, NOS2P3, CRX, MAGEB10, IL23R, VAV1, TCERG1L, RP11-407P15.1, PDE6A, CD300LG, ZNF286A, LSM12, DOCK5, BICC1, FER1L5,
GP2, NME7, ZNF662, RNFT2, DGKH, IYD, GK5, NANOGP1, ZBTB3, ODCP, TLR5, SERPINA10, MTCYBP4, CD84, ATCAY, ARHGAP8, TMEM105, GLIPR1L2, RPL29P19, SGSM1, TRAPPC2, LETM1, RP11-8L18.2, MLLT10, OPRD1,
NOS1, DNAJC3, CFAP69, FAM9C, PGBD5, BOLL, AC016712.1, RNF125, NUDT3, WNT9B, SMPD3, CDC42BPA, WDR93, TASL, TMPRSS2, EYA3, GABRG3, SECISBP2, B3GAT1, LY9, OTUD6A, FAM221A, SFTPB, ZNF195, ACSM2A

Transcription factor: ARID2 (AT-rich interaction domain 2)
